# UGGGAGG

Organism: Sus scrofa
Source: miEAA, miRBase Seed family mature

microRNAs (1):
- ssc-miR-30b-3p
